GO term: protein localization involved in acrosome reaction
Species: Rattus norvegicus
Database: Gene Ontology annotations
Description: The actin-based process in which a protein is transported to, or maintained in, a specific location in the sperm as part of the acrosome reaction.
Identifier: GO:0060476
Synonyms: protein localisation involved in acrosome reaction
Parent terms: is a intracellular protein localization; is a actin filament-based process; part of acrosome reaction
Aspect: biological process
Evidence codes: ISO sequence orthology

Genes annotated directly (1):
- Glipr1l1 (GLIPR1 like 1): involved in, ISO
